Chrnb2
Mus musculus, miEAA, miRTarBase mature

microRNAs (2):
- mmu-miR-7b-5p
- mmu-miR-1958
